# Hrd1p ubiquitin ligase complex

Organism: Caenorhabditis elegans
Source: Gene Ontology annotations
Aspect: cellular component
Evidence codes: IBA biological aspect of ancestor; ISS sequence or structural similarity

A multiprotein complex that recognizes and ubiquitinates proteins with misfolded luminal and membrane domains during ER-associated protein degradation (ERAD). In S. cerevisiae, this complex contains the ubiquitin ligase Hrd1p. In mammals, this complex contains the ubiquitin ligase HRD1 (Synoviolin) or AMFR (gp78).

Genes annotated directly (2):
- ubc-6 (UBC core domain-containing protein): part of, IBA
- sel-1 (S5 DRBM domain-containing protein): part of, ISS PMID:9043078

Identifier: GO:0000836
Parent terms: is a ER ubiquitin ligase complex
